Organism: Homo sapiens
Source: Gene Ontology annotations
Aspect: molecular function
Evidence codes: IBA biological aspect of ancestor; IDA direct assay; IEA electronic annotation; IMP mutant phenotype

Genes annotated directly (2):
- MBD4 (methyl-CpG binding domain 4, DNA glycosylase): enables, IDA PMID:14614141; IEA
- TDG (thymine DNA glycosylase): enables, IDA PMID:11889051; IMP PMID:18512959; IDA PMID:22573813; IDA PMID:8662714; 1 more

GO term: pyrimidine-specific mismatch base pair DNA N-glycosylase activity
Catalysis of the removal of mismatched pyrimidine bases in DNA. Enzymes with this activity recognize and remove pyrimidines present in mismatches by cleaving the N-C1' glycosidic bond between the target damaged DNA base and the deoxyribose sugar. The reaction releases a free base and leaves an apyrimidinic (AP) site.
Identifier: GO:0008263
Synonyms: G/T-mismatch-specific thymine-DNA glycosylase activity
Parent terms: is a mismatch base pair DNA N-glycosylase activity
Child terms with annotated genes: G/U mismatch-specific uracil-DNA glycosylase activity (1); G/T mismatch-specific thymine-DNA glycosylase activity (1)
